# HP_ABNORMAL_SEXUAL_BEHAVIOR

Organism: Homo sapiens
Source: MSigDB 2026.2.Hs, Human Phenotype Ontology

Abnormal sexual behavior. A deviation of sexual behaviors from the personal norms of the individual in the context of socially and culturally recognized patterns of human sexual behaviors. []

Members (48):
TRANK1, GRN, CDKN1B, GNRHR, PROKR2, CDKN2B, CDH23, BRAF, TAC3, PTRHD1, BMP6, MAPT, FGF17, GNRH1, ATP7B, KDM1A, ATRX, NHLH2, NR3C1, PROK2, WDR11, FGFR1, KISS1, FSHB, MEN1,
GNAS, TDO2, USP48, NR0B1, ARMC5, ABCD1, SPRY4, KISS1R, USP8, EMX2, TACR3, HTT, SLC2A3, CHD7, PSEN1, TP53, AIP, HS6ST1, HFE, GPR101, DUSP6, NSMF, FGF8

Exact source: HP:0008768
